Compound: 2,2'-BIPYRIDINE
Species: Homo sapiens
Database: DSigDB
Evidence: ChEMBL activity

Targets (4):
- BAZ2B (bromodomain adjacent to zinc finger domain 2B): Potency 79432.8 nM
- EHMT2 (euchromatic histone lysine methyltransferase 2): Potency 14125.4 nM
- RUNX1 (RUNX family transcription factor 1): Potency 7943.3 nM
- CBFB (core-binding factor subunit beta): Potency 7943.3 nM
